Therapeutic Target Database, successful target

Drugs by highest clinical status
Approved: Arteether (modulator)
Phase 2/3: Artemisone (modulator)


Target: Beta-hematin formation (BHF)
